# Nongranulomatous Uveitis

Organism: Homo sapiens
Source: Harmonizome dataset DisGeNET Gene-Disease Associations
Set type: disease
Association: gene-disease associations curated from genetic association studies
Measurement: genetic association by data aggregation from genome-wide association and other genetic association studies

A form of uveitis that is not associated with the formation of granulomas. (Human Phenotype Ontology, HP_0007813)

Genes (14):
IL11 TNFSF12 CXCL13 NOD2 CCL13 TNFSF13 ANP32B CCL8 CCL20 CXCL10 CX3CL1 CXCL16 TNFSF12-TNFSF13 TNF

Link: https://www.disgenet.org/browser/0/1/0/C4024795
